Gene set: WP_GENES_AND_COMPLEXES_INVOLVED_IN_THE_DNA_REPAIR_PATHWAYS
Species: Homo sapiens
Database: MSigDB 2026.2.Hs, WikiPathways
Description: Genes and complexes involved in the DNA repair pathways
Exact source: WP4946

Members (120):
- MGMT (O-6-methylguanine-DNA methyltransferase)
- SMUG1 (single-strand-selective monofunctional uracil-DNA glycosylase 1)
- RAD23B (RAD23 nucleotide excision repair protein B)
- RAD51 (RAD51 recombinase)
- RAP1A (RAP1A, member of RAS oncogene family)
- XRCC4 (X-ray repair cross complementing 4)
- PARP2 (poly(ADP-ribose) polymerase 2)
- POLD1 (DNA polymerase delta 1, catalytic subunit)
- CHEK1 (checkpoint kinase 1)
- BRCA2 (BRCA2 DNA repair associated)
- FANCF (FA complementation group F)
- REV1 (REV1 DNA directed polymerase)
- FANCM (FA complementation group M)
- RPA2 (replication protein A2)
- WDR48 (WD repeat domain 48)
- RFC4 (replication factor C subunit 4)
- POLK (DNA polymerase kappa)
- PMS2 (PMS1 homolog 2, mismatch repair system component)
- MSH6 (mutS homolog 6)
- FANCE (FA complementation group E)
- CCNH (cyclin H)
- NEIL2 (nei like DNA glycosylase 2)
- RPA3 (replication protein A3)
- APEX2 (apurinic/apyrimidinic endodeoxyribonuclease 2)
- LIG3 (DNA ligase 3)
- PRKDC (protein kinase, DNA-activated, catalytic subunit)
- RFC1 (replication factor C subunit 1)
- ATR (ATR checkpoint kinase)
- RAD50 (RAD50 double strand break repair protein)
- RBX1 (ring-box 1)
- RAD51C (RAD51 paralog C)
- ERCC1 (ERCC excision repair 1, endonuclease non-catalytic subunit)
- XPC (XPC complex subunit, DNA damage recognition and repair factor)
- NEIL3 (nei like DNA glycosylase 3)
- FANCB (FA complementation group B)
- POLE4 (DNA polymerase epsilon 4, accessory subunit)
- NTHL1 (nth like DNA glycosylase 1)
- UNG (uracil DNA glycosylase)
- FANCC (FA complementation group C)
- DDB2 (damage specific DNA binding protein 2)
- DCLRE1C (DNA cross-link repair 1C)
- GTF2H2C (GTF2H2 family member C)
- MRE11 (MRE11 double strand break repair nuclease)
- XPA (XPA, DNA damage recognition and repair factor)
- RAD54B (RAD54 homolog B)
- BRIP1 (BRCA1 interacting DNA helicase 1)
- FAAP24 (FA core complex associated protein 24)
- XRCC5 (X-ray repair cross complementing 5)
- MPG (N-methylpurine DNA glycosylase)
- TDG (thymine DNA glycosylase)
- ERCC4 (ERCC excision repair 4, endonuclease catalytic subunit)
- CETN2 (centrin 2)
- NBN (nibrin)
- FAN1 (FANCD2 and FANCI associated nuclease 1)
- RAD23A (RAD23 nucleotide excision repair protein A)
- LIG4 (DNA ligase 4)
- POLM (DNA polymerase mu)
- POLE3 (DNA polymerase epsilon 3, accessory subunit)
- ERCC6 (ERCC excision repair 6, chromatin remodeling factor)
- NHEJ1 (non-homologous end joining factor 1)
- LIG1 (DNA ligase 1)
- POLB (DNA polymerase beta)
- GTF2H4 (general transcription factor IIH subunit 4)
- POLI (DNA polymerase iota)
- CUL4A (cullin 4A)
- FEN1 (flap structure-specific endonuclease 1)
- FAAP100 (FA core complex associated protein 100)
- FANCL (FA complementation group L)
- GTF2H2 (general transcription factor IIH subunit 2)
- POLL (DNA polymerase lambda)
- REV3L (REV3 like, DNA directed polymerase zeta catalytic subunit)
- RAD52 (RAD52 DNA repair protein)
- CUL4B (cullin 4B)
- ATM (ATM serine/threonine kinase)
- CDK7 (cyclin dependent kinase 7)
- RPA1 (replication protein A1)
- POLE (DNA polymerase epsilon, catalytic subunit)
- PNKP (polynucleotide kinase 3'-phosphatase)
- FANCG (FA complementation group G)
- GTF2H5 (general transcription factor IIH subunit 5)
- RFC5 (replication factor C subunit 5)
- FANCA (FA complementation group A)
- DDB1 (damage specific DNA binding protein 1)
- CENPX (centromere protein X)
- POLH (DNA polymerase eta)
- XRCC6 (X-ray repair cross complementing 6)
- MLH1 (mutL homolog 1)
- MBD4 (methyl-CpG binding domain 4, DNA glycosylase)
- POLE2 (DNA polymerase epsilon 2, accessory subunit)
- POLD2 (DNA polymerase delta 2, accessory subunit)
- FANCI (FA complementation group I)
- ERCC8 (ERCC excision repair 8, CSA ubiquitin ligase complex subunit)
- RFC3 (replication factor C subunit 3)
- OGG1 (8-oxoguanine DNA glycosylase)
- MUTYH (mutY DNA glycosylase)
- HMGB1 (high mobility group box 1)
- XRCC1 (X-ray repair cross complementing 1)
- PALB2 (partner and localizer of BRCA2)
- APEX1 (apurinic/apyrimidinic endodeoxyribonuclease 1)
- POLD4 (DNA polymerase delta 4, accessory subunit)
- MNAT1 (MNAT1 component of CDK activating kinase)
- ERCC5 (ERCC excision repair 5, endonuclease)
- WRN (WRN RecQ like helicase)
- TERF2 (telomeric repeat binding factor 2)
- PCNA (proliferating cell nuclear antigen)
- BRCA1 (BRCA1 DNA repair associated)
- H2AX (H2A.X variant histone)
- ERCC3 (ERCC excision repair 3, TFIIH core complex helicase subunit)
- PARP1 (poly(ADP-ribose) polymerase 1)
- USP1 (ubiquitin specific peptidase 1)
- GTF2H3 (general transcription factor IIH subunit 3)
- MSH2 (mutS homolog 2)
- ERCC2 (ERCC excision repair 2, TFIIH core complex helicase subunit)
- MSH3 (mutS homolog 3)
- RFC2 (replication factor C subunit 2)
- POLD3 (DNA polymerase delta 3, accessory subunit)
- FANCD2 (FA complementation group D2)
- GTF2H1 (general transcription factor IIH subunit 1)
- EXO1 (exonuclease 1)
- CENPS (centromere protein S)
